Bovine respiratory syncytial virus strain 220-69: curated Gene Ontology annotations
Source: UniProt-GOA
Evidence codes: ISS sequence or structural similarity

extracellular region (cellular component, GO:0005576)
- G (Major surface glycoprotein G): located in, ISS

host cell plasma membrane (cellular component, GO:0020002)
- G: located in, ISS

virion membrane (cellular component, GO:0055036)
- G: located in, ISS
